Organism: Homo sapiens
Source: Enrichr library HuBMAP ASCT plus B augmented w RNAseq Coexpression
Set type: marker genes of a cell type
Resource: https://hubmapconsortium.github.io/ccf-asct-reporter/

Genes (103):
- ADGRE3 (adhesion G protein-coupled receptor E3)
- AIF1 (allograft inflammatory factor 1)
- ALOX5AP (arachidonate 5-lipoxygenase activating protein)
- AOAH (acyloxyacyl hydrolase)
- APOBEC3A (apolipoprotein B mRNA editing enzyme catalytic subunit 3A)
- APOBR (apolipoprotein B receptor)
- AQP9 (aquaporin 9)
- BIN2 (bridging integrator 2)
- C1orf162 (chromosome 1 open reading frame 162)
- C5AR1 (complement C5a receptor 1)
- CASP1 (caspase 1)
- CCR1 (C-C motif chemokine receptor 1)
- CCR2 (C-C motif chemokine receptor 2)
- CCR5 (C-C motif chemokine receptor 5)
- CD14 (CD14 molecule)
- CD244 (CD244 molecule)
- CD300A (CD300a molecule)
- CD300C (CD300c molecule)
- CD300E (CD300e molecule)
- CD300LB (CD300 molecule like family member b)
- CD300LF (CD300 molecule like family member f)
- CD52 (CD52 molecule)
- CD86 (CD86 molecule)
- CEACAM3 (CEA cell adhesion molecule 3)
- CEACAM4 (CEA cell adhesion molecule 4)
- CFP (complement factor properdin)
- CLEC10A (C-type lectin domain containing 10A)
- CLEC12A (C-type lectin domain family 12 member A)
- CLEC4A (C-type lectin domain family 4 member A)
- CLEC4D (C-type lectin domain family 4 member D)
- CLEC7A (C-type lectin domain containing 7A)
- CSF2RB (colony stimulating factor 2 receptor subunit beta)
- CSF3R (colony stimulating factor 3 receptor)
- CTSS (cathepsin S)
- CXCR1 (C-X-C motif chemokine receptor 1)
- CYBB (cytochrome b-245 beta chain)
- CYTH4 (cytohesin 4)
- DOK2 (docking protein 2)
- DPEP2 (dipeptidase 2)
- FCER1G (Fc epsilon receptor Ig)
- FCGR3A (Fc gamma receptor IIIa)
- FCGR3B (Fc gamma receptor IIIb)
- FCN1 (ficolin 1)
- FGL2 (fibrinogen like 2)
- FGR (FGR proto-oncogene, Src family tyrosine kinase)
- FPR1 (formyl peptide receptor 1)
- FPR2 (formyl peptide receptor 2)
- GAPT (GRB2 binding adaptor protein, transmembrane)
- HCK (HCK proto-oncogene, Src family tyrosine kinase)
- HK3 (hexokinase 3)
- IGSF6 (immunoglobulin superfamily member 6)
- ITGAM (integrin subunit alpha M)
- ITGAX (integrin subunit alpha X)
- ITGB2 (integrin subunit beta 2)
- JAML (junction adhesion molecule like)
- LILRA1 (leukocyte immunoglobulin like receptor A1)
- LILRA3 (leukocyte immunoglobulin like receptor A3)
- LILRA5 (leukocyte immunoglobulin like receptor A5)
- LILRA6 (leukocyte immunoglobulin like receptor A6)
- LILRB2 (leukocyte immunoglobulin like receptor B2)
- LRRC25 (leucine rich repeat containing 25)
- LSP1 (lymphocyte specific protein 1)
- LST1 (leukocyte specific transcript 1)
- LY86 (lymphocyte antigen 86)
- LYZ (lysozyme)
- MCEMP1 (mast cell expressed membrane protein 1)
- MNDA (myeloid cell nuclear differentiation antigen)
- MPEG1 (macrophage expressed 1)
- MS4A14 (membrane spanning 4-domains A14)
- MS4A6A (membrane spanning 4-domains A6A)
- MS4A7 (membrane spanning 4-domains A7)
- MYO1F (myosin IF)
- NCF1 (neutrophil cytosolic factor 1)
- NCF1B (neutrophil cytosolic factor 1B (pseudogene))
- NCF1C (neutrophil cytosolic factor 1C (pseudogene))
- NCF2 (neutrophil cytosolic factor 2)
- NCF4 (neutrophil cytosolic factor 4)
- NFAM1 (NFAT activating protein with ITAM motif 1)
- P2RY13 (purinergic receptor P2Y13)
- PLEK (pleckstrin)
- PTAFR (platelet activating factor receptor)
- RGS18 (regulator of G protein signaling 18)
- RNASE2 (ribonuclease A family member 2)
- RNASE6 (ribonuclease A family member 6)
- S100A12 (S100 calcium binding protein A12)
- S100A4 (S100 calcium binding protein A4)
- S100A6 (S100 calcium binding protein A6)
- S100A8 (S100 calcium binding protein A8)
- S100A9 (S100 calcium binding protein A9)
- SIGLEC5 (sialic acid binding Ig like lectin 5)
- SIGLEC7 (sialic acid binding Ig like lectin 7)
- SIGLEC9 (sialic acid binding Ig like lectin 9)
- SIRPB2 (signal regulatory protein beta 2)
- SLC11A1 (solute carrier family 11 member 1)
- SPI1 (Spi-1 proto-oncogene)
- TAGAP (T cell activation RhoGTPase activating protein)
- TLR1 (toll like receptor 1)
- TLR2 (toll like receptor 2)
- TLR8 (toll like receptor 8)
- TREM1 (triggering receptor expressed on myeloid cells 1)
- TYROBP (transmembrane immune signaling adaptor TYROBP)
- VCAN (versican)
- VNN2 (vanin 2)

Set: Monocyte (id:423)
